mmu-miR-29a-3p
Mus musculus, Enrichr library miRTarBase 2017

Set type: experimentally supported targets of a microRNA
Resource: http://mirtarbase.mbc.nctu.edu.tw/

Genes (47):
Arpc3, Bace1, Bicd1, C15ORF62, C5ORF52, Cav2, Cisd2, Col1a1, Col1a2, Col2a1, Col3a1, Col4a1, Col4a2, Col4a3, Col4a4, Col4a5, Col4a6, Cx3cl1, Dcx, Dnmt3a, Dnmt3b, Eomes, Eps15, Fbn1, Hdac4,
Hif3a, Hycc2, Ifnar1, Igf1, Insig1, Lactb2, Lpl, Mcl1, Mrpl35, Pdgfrb, Pigt, Prr5l, Zfp36, Rsad1, Scap, Cd36, Slc2a4, Sparc, Tbx21, Tet1, Zbtb5, ZNF778
